Organism: Homo sapiens
Source: miEAA, miRTarBase mature

microRNAs (58):
- hsa-miR-216a-5p
- hsa-miR-363-3p
- hsa-miR-181d-5p
- hsa-miR-25-3p
- hsa-miR-3919
- hsa-miR-548u
- hsa-let-7g-3p
- hsa-miR-142-3p
- hsa-miR-219a-2-3p
- hsa-miR-548aj-5p
- hsa-miR-548f-5p
- hsa-miR-92b-3p
- hsa-miR-4644
- hsa-miR-3148
- hsa-miR-5584-5p
- hsa-miR-6770-3p
- hsa-miR-219b-3p
- hsa-miR-6847-3p
- hsa-miR-182-5p
- hsa-miR-6822-5p
- hsa-miR-4470
- hsa-miR-4467
- hsa-miR-4668-5p
- hsa-miR-299-3p
- hsa-miR-32-5p
- hsa-miR-24-2-5p
- hsa-miR-4428
- hsa-miR-4282
- hsa-miR-367-3p
- hsa-let-7a-2-3p
- hsa-miR-524-5p
- hsa-miR-4452
- hsa-miR-548x-5p
- hsa-miR-4657
- hsa-miR-6750-5p
- hsa-miR-185-5p
- hsa-miR-5683
- hsa-miR-423-3p
- hsa-miR-4756-3p
- hsa-miR-181c-5p
- hsa-miR-9500
- hsa-miR-135a-3p
- hsa-miR-4491
- hsa-miR-3622b-5p
- hsa-miR-5681b
- hsa-miR-24-1-5p
- hsa-miR-183-3p
- hsa-miR-520d-5p
- hsa-miR-4306
- hsa-miR-92a-3p
- hsa-miR-3123
- hsa-miR-548g-5p
- hsa-miR-181a-5p
- hsa-miR-4536-5p
- hsa-miR-181b-5p
- hsa-miR-7161-5p
- hsa-miR-5003-5p
- hsa-miR-554

microRNA set: INCENP
